Phenotype: abnormal midgut morphology
Species: Xenopus tropicalis
Database: Xenbase phenotype annotations
Description: Any unspecified morphological anomaly of the midgut, such as, for example, abnormal shape or colour.
Identifier: XPO:0102155
Synonyms: abnormal morphology of midgut

Genes whose perturbation gives this phenotype (2):
- bcor (BCL6 corepressor): morpholino injection PMID:17517692
- trabd2a (TraB domain containing 2A): morpholino injection PMID:22726442
